cannabis abuse
Mus musculus, Alliance of Genome Resources disease annotations

A substance abuse that involves the recurring use of cannabis despite negative consequences.

Identifier: DOID:9505
Synonyms: cannabis related disorder; cannabis use disorder; hashish abuse; marihuana abuse; marijuana abuse
Parent terms: is a substance abuse
Evidence codes: IEA electronic annotation

Associated genes (11):
- Bche (butyrylcholinesterase): marker via orthology, IEA based on BCHE (Hsa)
- Ngf (nerve growth factor): marker via orthology, IEA based on NGF (Hsa)
- Cnr1 (cannabinoid receptor 1): implicated via orthology, IEA based on Cnr1 (Rno)
- Gria2 (glutamate receptor, ionotropic, AMPA2 (alpha 2)): implicated via orthology, IEA based on Gria2 (Rno)
- Comt (catechol-O-methyltransferase): implicated via orthology, IEA based on COMT (Hsa)
- Ntrk2 (neurotrophic tyrosine kinase, receptor, type 2): marker via orthology, IEA based on Ntrk2 (Rno)
- Grin2b (glutamate receptor, ionotropic, NMDA2B (epsilon 2)): implicated via orthology, IEA based on Grin2b (Rno)
- Nrg1 (neuregulin 1): marker via orthology, IEA based on NRG1 (Hsa)
- Bdnf (brain derived neurotrophic factor): marker via orthology, IEA based on Bdnf (Rno)
- Drd4 (dopamine receptor D4): implicated via orthology, IEA based on DRD4 (Hsa)
- Trpv1 (transient receptor potential cation channel, subfamily V, member 1): implicated via orthology, IEA based on TRPV1 (Hsa)
